IL10
Homo sapiens, miEAA, NPInter mature

microRNAs (4):
hsa-miR-193b-3p hsa-miR-328-3p hsa-miR-665 hsa-miR-874-3p
